mitochondrial degradosome
Macaca mulatta, Gene Ontology annotations

A mitochondrial protein complex with 3' to 5' exoribonuclease activity that participates in intron-independent turnover and processing of mitochondrial transcripts. In humans, the mitochondrial degradosome is a pentameric complex, and in yeast it exists as a heterodimer.

Identifier: GO:0045025
Synonyms: mtEXO
Parent terms: is a mitochondrial protein-containing complex; is a exoribonuclease complex
Aspect: cellular component
Evidence codes: IBA biological aspect of ancestor; IEA electronic annotation

Genes annotated directly (2):
- PNPT1 (polyribonucleotide nucleotidyltransferase 1): part of, IEA
- SUPV3L1 (Suv3 like RNA helicase): part of, IBA; IEA
